Gene set: MYLIP
Species: Homo sapiens
Database: Harmonizome dataset Pathway Commons Protein-Protein Interactions
Description: myosin regulatory light chain interacting protein. The ERM protein family members ezrin, radixin, and moesin are cytoskeletal effector proteins linking actin to membrane-bound proteins at the cell surface. Myosin regulatory light chain interacting protein (MYLIP) is a novel ERM-like protein that interacts with myosin regulatory light chain and inhibits neurite outgrowth. [provided by RefSeq, Jul 2008] (NCBI Entrez Gene Database, 29116)
Link: http://www.ncbi.nlm.nih.gov/gene/29116
Set type: interacting protein
Association: protein-protein associations from low-throughput or high-throughput protein-protein interaction data
Measurement: association by data aggregation

Genes (14):
CNPY2, KDM1A, LDLR, LNX2, LRP8, MTAP, MYL12B, UBC, UBE2D1, UBE2D2, UBE2D3, UBE2D4, UBE2N, VLDLR
